Regulator (lncRNA or gene): MALINC1 (mitosis associated long intergenic non-coding RNA 1)
Species: Homo sapiens
Database: LncTarD

Negatively regulated targets (1):
- PURA (purine rich element binding protein A): Cancer, chemosensitivity(+);cell cycle(+); PMID 26337085
